Curated Gene Ontology annotations of one organism
Evidence codes: ISS sequence or structural similarity

proton-transporting ATP synthase complex (cellular component, GO:0045259)
- MT-ATP6 (ATP synthase F(0) complex subunit a): part of, ISS

proton channel activity (molecular function, GO:0015252)
- MT-ATP6: enables, ISS

proton motive force-driven ATP synthesis (biological process, GO:0015986)
- MT-ATP6: involved in, ISS

proton transmembrane transport (biological process, GO:1902600)
- MT-ATP6: involved in, ISS

Organism: Rhopalosiphum padi
